Organism: Homo sapiens
Source: Gene Ontology annotations
Aspect: biological process
Evidence codes: IBA biological aspect of ancestor; IEA electronic annotation; ISS sequence or structural similarity; TAS traceable author statement

Genes annotated directly (2):
- NAF1: involved in, TAS PMID:27510903; IEA; ISS; IBA
- SHQ1: involved in, IEA; IBA

GO term: box H/ACA snoRNP assembly
The aggregation, arrangement and bonding together of proteins and a box H/ACA snoRNA to form a box H/ACA small nucleolar ribonucleoprotein (snoRNP) complex.
Identifier: GO:0000493
Synonyms: box H/ACA small nucleolar ribonucleoprotein complex assembly
Parent terms: is a small nucleolar ribonucleoprotein complex assembly
